Organism: Caenorhabditis elegans
Source: Gene Ontology annotations
Aspect: molecular function
Evidence codes: IBA biological aspect of ancestor; IPI physical interaction

Genes annotated directly (2):
- hcf-1 (Host cell factor homolog hcf-1): enables, IPI with UniProtKB:P06492 PMID:11711630
- ctbp-1 (C-terminal-binding protein 1): enables, IBA

Further genes annotated to more specific terms (8):
ceh-20, crh-1, egl-44, lag-1, pag-3, pop-1, psa-3, wts-1

GO term: transcription coregulator binding
Binding to a transcription coregulator, a protein involved in regulation of transcription via protein-protein interactions with transcription factors and other transcription regulatory proteins. Cofactors do not bind DNA directly, but rather mediate protein-protein interactions between regulatory transcription factors and the basal transcription machinery.
Identifier: GO:0001221
Parent terms: is a transcription factor binding
Child terms with annotated genes: transcription corepressor binding (2); transcription coactivator binding (6)
